Drugs and their targets in the Therapeutic Target Database (DSigDB)
Organism: Homo sapiens

CHEMBL142639: inhibitor of TSPO
ALPIDEM: inhibitor of TSPO
4'-Chlorodiazepam: inhibitor of DHFR, PDF, TSPO; ligand of TSPO
chlormezanone: agonist of TSPO; drug s of TSPO
PK 11195: ligand of TSPO; inhibitor of TSPO
ADINAZOLAM: agonist of TSPO; drug s of TSPO
CHEMBL327286: inhibitor of TSPO
CHEMBL358133: inhibitor of TSPO
CHEMBL99509: inhibitor of TSPO
ABT-751: inhibitor of TUBB
NSC-679036: inhibitor of TUBB
CHEMBL131684: inhibitor of TUBB
2-Methoxyestradiol: drug s of TUBB
CHEMBL49016: inhibitor of TUBB
PHENSTATIN: inhibitor of TUBB
Colchinol: inhibitor of TUBB
CHEMBL287508: inhibitor of TUBB
mebendazole: drug s of TUBB
CHEMBL10121: inhibitor of TUBB
EPO 906A: inhibitor of TUBB
vindesine: drug s of TUBB
6-Methoxy-2-phenyl-4-quinolinol: inhibitor of TUBB
CHEMBL45677: inhibitor of TUBB
albendazole: drug s of TUBB
COMBETASTATIN: inhibitor of TUBB
NSC-664171: inhibitor of TUBB
CHEMBL317272: inhibitor of TUBB
CHEMBL423845: inhibitor of TUBB
CHEMBL45620: inhibitor of TUBB
myoseverin: inhibitor of TUBB
Tasidotin hydrochloride: drug s of TUBB
33429-83-3: inhibitor of TUBB
CHEMBL200062: inhibitor of TUBB
CHEMBL102019: inhibitor of TUBB
CHEMBL144222: inhibitor of TUBB
CHEMBL356370: inhibitor of TUBB
CHEMBL299979: inhibitor of TUBB
Rhizoxin: inhibitor of TUBB
Centaureidin: inhibitor of TUBB
Thiocolchicine: inhibitor of TUBB
